# congenital nongoitrous hypothyroidism 4

Organism: Mus musculus
Source: Alliance of Genome Resources disease annotations
Evidence codes: IEA electronic annotation

A congenital hypothyroidism characterized by a permanent thyroid deficiency present at birth and resulting from deficiency in TSH synthesis that has material basis in homozygous mutation in the TSHB gene on chromosome 1p13.

Associated genes (1):
- Tshb (thyroid stimulating hormone, beta subunit): implicated via orthology, IEA based on TSHB (Hsa)

Identifier: DOID:0070123
Synonyms: CHNG4; deficiency of thyroid-stimulating hormone; ISOLATED THYROID-STIMULATING HORMONE DEFICIENCY; isolated thyrotropin deficiency; pituitary cretinism; TSHB-RELATED CONDITION
Parent terms: is a autosomal recessive disease; is a Congenital Nongoitrous Hypothyroidism
